GO0043184 vascular endothelial growth factor receptor 2 binding
Homo sapiens, miEAA, miRWalk GO mature

microRNAs (55):
hsa-miR-93-5p hsa-mir-31 hsa-miR-372-3p hsa-miR-30c-5p hsa-let-7a-5p hsa-miR-16-5p hsa-miR-29c-3p hsa-miR-134-5p hsa-miR-330-3p hsa-miR-124-3p hsa-miR-205-5p hsa-miR-15b-5p hsa-miR-29b-3p hsa-miR-34b-3p hsa-miR-503-5p hsa-miR-200c-3p hsa-miR-21-5p hsa-miR-98-5p hsa-miR-31-5p hsa-miR-183-5p hsa-miR-106b-5p hsa-miR-484 hsa-miR-520h hsa-miR-520g-3p hsa-miR-424-5p
hsa-miR-373-3p hsa-miR-335-5p hsa-miR-106a-5p hsa-miR-20b-5p hsa-miR-302d-3p hsa-miR-9-5p hsa-miR-504-5p hsa-miR-145-5p hsa-miR-361-5p hsa-miR-195-5p hsa-miR-34b-5p hsa-miR-200b-3p hsa-miR-15a-5p hsa-miR-20a-5p hsa-miR-133a-3p hsa-miR-383-5p hsa-miR-92a-3p hsa-miR-378a-3p hsa-miR-140-5p hsa-miR-150-5p hsa-miR-147a hsa-miR-204-5p hsa-miR-148b-3p hsa-miR-1229-3p hsa-miR-125a-5p
hsa-miR-101-3p hsa-miR-107 hsa-miR-126-3p hsa-miR-34a-5p hsa-miR-17-5p
